Transcription factor: ISL1 (ISL LIM homeobox 1)
Species: Homo sapiens
Database: ChEA3 tissue library, other lower GI
Content: genes co-expressed with the factor in samples of this tissue

Co-expressed genes (300):
ANXA8, AC104389.32, AC090774.2, RP11-746M1.2, EYA4, RP11-134E15.1, GRID2, ZNF619P1, TRBV5-4, SPOCK2, RP11-554D14.4, CDH6, SOD2P1, IGFL1P1, KRT6A, RP11-735A19.2, GTF3AP2, RP11-322L17.1, MYL7, TRBV7-8, TRBV7-4, SOSTDC1, CLDN1, SSX1, FLG,
LRRN4, AC009237.17, AC009238.7, ST13P14, HOXC13, FOXR2, CTC-432M15.3, FKBP1AP2, WNT10A, CRIPTOP7, LGALS14, GJA8, MAGEC2, CTD-2127O16.2, IGFL1, TRBV5-8, SUMO2P1, RP11-529A4.4, RP11-432M8.17, TRIM49C, LEUTX, MAGEC1, TRIM49, PRAMEF2, TRIM49D1,
RP11-432M8.11, KRT75, MRPL45P1, CLDN16, CT47A7, WFDC9, TUBA1B, GJA5, TRIM53AP, RP11-688H10.1, MRGPRX1, OR2T3, TGM4, AC093698.4, RP11-415I12.2, PDSS1P2, TRIM43, RP11-548K12.4, TRIM53BP, MARK2P5, TRBV5-7, PRAMEF27, PRAMEF5, TRIM53CP, SBK2,
CTC-459F4.7, RP1-253B10.1, RP4-789D17.4, MAGEA11, SSX2, RP11-807H22.6, TAF9P3, RP11-554D14.3, RP11-366M4.19, ABLIM1, FSCB, OR13K1P, MRPL49P2, LONRF2P1, MBD3L2, PRAMEF34P, TRIM51BP, DHFRP1, MAGEA12, RP11-321E2.8, BCRP9, CTB-161J7.2, RP4-775C13.3, SLC6A15, AP000705.6,
TARDBPP1, AC002075.3, UPK3B, FAT2, OR2T2, CARS1P2, OR5AW1P, AMBN, AC009237.16, RP11-447G11.1, PPP1R1C, MTND2P23, H2AC9P, RP11-811I15.1, AC005758.1, GYG1P2, RP11-432M8.9, PRAMEF12, RP11-698E18.1, COL11A1, AC254944.1, KRTAP19-7, PRPF19P1, RARRES2P8, RP11-478L17.1,
SSU72L1, RP11-25D10.2, RP11-548B3.3, PRDM13, RP11-321E2.13, UBTFL3, OR7E19P, HMGN1P17, H2BW1, MBD3L3, GPR158, KLK5, SSU72L4, NRG3, TRBV7-7, OR2T11, RP11-432M8.8, EPHA7, LSM12P1, AC009238.8, TBX20, TRBV17, SNRPD2P2, RP1-179P9.3, RP11-344E13.1,
GNG5B, KRT80, CALB1, GAL3ST3, RP11-252I13.1, RP11-680E19.2, RP11-69L16.6, SLC7A5, EPCIP, MAGEA3, TENT5D, PRAMEF8, ALDH3A1, RP11-520B13.8, GRIN2B, SSU72L6, MYCN, SELENOV, ACTN4, ZIC2, EMX1, RP11-466C23.5, RP11-419C19.1, RP11-123C21.1, AC021876.4,
TRBV12-2, RP11-188I24.1, PDCL2, RGS7, RP11-50D9.4, RP11-547M24.1, RP11-286B5.1, PLK2, SLC38A8, RP11-554D14.5, OR51M1, RP11-167P23.4, CTD-2535P7.2, PRAMEF4, RP11-1079J22.1, RP11-1324A7.2, RP11-476J6.1, KRAS, RP11-702C7.2, RP11-12D5.3, HIGD1AP15, RP11-9G10.1, RP11-560I19.2, RP5-1158E12.2, AKAP8P1,
NKX2-4, RP5-862P8.2, BP-2171C21.5, MBD3L4, LL0XNC01-138C3.2, ATP6V0E1P3, RP4-663N10.2, TNS4, NDUFB4P9, SLC2A3P1, PEG10, OVOL3, GPR45, WFDC10A, CALHM4, RP11-548K12.10, OR11N1P, FGF18, BZW2, SSX2B, MID1, FRMD5, RNASEH1P2, RP5-1163L11.2, RP11-34H11.6,
PPP4R3C, TEX36, DSC3, FOXC1, HDAC9, AC000362.1, KCNB2, TRBV12-5, C13orf42, CRLS1, OR2G6, ZIC1, RP11-1113L8.6, ZIC4, CTC-534B23.1, ZIC5, UBTFL7, ABCA4, AC079741.2, AC006262.11, RPL31P61, CDH2, WNT2B, PCDHAC2, ANKRD1,
TRBV12-1, RDH8, CPNE4, RP11-536C10.26, APLP1, RP11-689E3.2, WFDC13, SCGB1C2, SLC48A1, RPSAP44, OR10A3, HMGN3P1, OR51B8P, OR2T34, EPHA3, ALPK2, PNOC, LRRK1, RP11-570J4.1, MTRNR2L6, VIT, PCDHGC4, RP11-321E2.10, SIGLEC30P, YWHAEP1,
HNRNPA1P66, RP5-862P8.3, PRAMEF7, ASS1P12, PAGE2, OR2W3, SPON1, ATP6V1E1P1, RP11-548K12.3, PCDHA12, STON2, RP11-731C17.1, RP11-472I20.6, AC004006.2, KIAA1191, ZNF608, VN1R28P, SLC25A15P4, DLX4, TRIM43B, HMGA1P7, RP11-132M7.2, BCAR3, EFR3B, LRRC37A15P
